Juxta-cardiac field cell, Juxta-cardiac field (JCF)
Mus musculus, CellMarker 2.0

Papers: Characterization of a common progenitor pool of the epicardium and myocardium. Science (New York, N.Y.) 2021 (PMID 33414188)
Tissue: Juxta-cardiac field (JCF)
Condition: normal

Marker genes (1):
- Mab21l2 (mab-21-like 2): experiment (PMID 33414188)
